# aortic smooth muscle

Organism: Homo sapiens
Source: TISSUES (Jensen lab), knowledge channel; confidence from 1 to 5
Aspect: BrendaTissueOBO

Genes annotated directly: confidence 4, UniProtKB-RC (7):
CTNNBL1, KCNMA1, KCNMB1, AGER, VCAN, TJP2, AEBP1

Identifier: BTO:0001685
Parent terms: is a smooth muscle; is a vascular smooth muscle; part of aorta
